Organism: Homo sapiens
Source: Harmonizome dataset DISEASES Text-mining Gene-Disease Association Evidence Scores
Set type: disease
Association: gene-disease associations from automated text-mining of biomedical literature
Measurement: association by text-mining

Genes (35):
- IDO1 (indoleamine 2,3-dioxygenase 1)
- SCX (scleraxis bHLH transcription factor)
- IL5 (interleukin 5)
- TDO2 (tryptophan 2,3-dioxygenase)
- YBX2 (Y-box binding protein 2)
- RBSN (rabenosyn, RAB effector)
- TRPC4 (transient receptor potential cation channel subfamily C member 4)
- RNASE2 (ribonuclease A family member 2)
- IL4 (interleukin 4)
- HTR2C (5-hydroxytryptamine receptor 2C)
- COL1A1 (collagen type I alpha 1 chain)
- HNMT (histamine N-methyltransferase)
- CSF2 (colony stimulating factor 2)
- TNFRSF21 (TNF receptor superfamily member 21)
- CCN2 (cellular communication network factor 2)
- CORT (cortistatin)
- IL3 (interleukin 3)
- OR10T2 (olfactory receptor family 10 subfamily T member 2)
- HLA-DRB1 (major histocompatibility complex, class II, DR beta 1)
- CRH (corticotropin releasing hormone)
- TPH1 (tryptophan hydroxylase 1)
- HLA-E (major histocompatibility complex, class I, E)
- IL2RA (interleukin 2 receptor subunit alpha)
- TGFB1 (transforming growth factor beta 1)
- HTR1A (5-hydroxytryptamine receptor 1A)
- HLA-B (major histocompatibility complex, class I, B)
- HTR3A (5-hydroxytryptamine receptor 3A)
- HLA-DQA1 (major histocompatibility complex, class II, DQ alpha 1)
- IL13 (interleukin 13)
- S100A9 (S100 calcium binding protein A9)
- CD22 (CD22 molecule)
- COL1A2 (collagen type I alpha 2 chain)
- AHR (aryl hydrocarbon receptor)
- CYP2D7 (cytochrome P450 family 2 subfamily D member 7 (gene/pseudogene))
- CYP2D6 (cytochrome P450 family 2 subfamily D member 6 (gene/pseudogene))

Set: eosinophilia-myalgia syndrome
